# nonsyndromic aplasia cutis congenita

Organism: Mus musculus
Source: Alliance of Genome Resources disease annotations
Evidence codes: IEA electronic annotation

A skin disease characterized by localized areas of missing skin that resemble ulcers or oopen wounds in new borns and that has material basis in heterozygous mutation in the BMS1 gene on chromosome 10q11.

Associated genes (1):
- Bms1 (BMS1, ribosome biogenesis factor): implicated via orthology, IEA based on BMS1 (Hsa)

Identifier: DOID:0080661
Synonyms: BMS1-RELATED CONDITION
Parent terms: is a ectodermal dysplasia
